# Ureteral Obstruction

Organism: Homo sapiens
Source: Harmonizome dataset CTD Gene-Disease Associations
Set type: disease
Association: gene-disease associations by manual literature curation
Measurement: association by literature curation

Genes (9):
TGFB1 TGFB2 CLTRN COL3A1 CXCL8 HMOX1 TRAF6 BAX PTGS2

Link: http://ctdbase.org/detail.go?type=disease&acc=MESH:D014517
